Organism: Homo sapiens
Source: Harmonizome dataset Sanger Dependency Map Cancer Cell Line Proteomics
Set type: cell line
Association: gene-cell line associations by differential expression of genes across cell lines
Measurement: protein expression by mass spectrometry

Higher abundance (100):
ACSL3, AMDHD2, ASAH1, ATOX1, ATP2A3, ATP6V0A1, ATP6V1B2, ATP6V1C1, ATP6V1D, ATP6V1E1, ATP6V1G1, ATP6V1H, BICD2, BRINP2, BZW2, C11orf98, CANX, CCDC43, CCDC81, CD2BP2, CDK2, CENPU, CHMP1B, CIT, CLCN7,
COMMD4, CRYAB, DCPS, DHX33, DHX57, DUSP3, DYNC1LI2, EPDR1, FAH, FIS1, GLA, GLMP, GMIP, GPNMB, GSS, GSTO1, HNRNPAB, HOXD3, IDH3A, IDH3B, ILKAP, IPO11, ITPKB, LAMB2, LGALS3,
MAPK1, MAPRE1, MCRIP2, MORF4L1, MRGBP, MYO5A, NOP16, NPM1, PACSIN2, PCYT2, PIR, PKMYT1, POLR2L, PPFIA1, PPM1F, PPP1R12BP1, PSPC1, RAB27A, RAB32, RANBP10, RNF103, SAMHD1, SBDS, SCARB1, SDCBP,
SKIC8, SLC1A4, SLC25A13, SMS, SNCA, SNU13, STUB1, STXBP1, SUMF2, TACC1, TDRD7, TIGAR, TMEM230, TOLLIP, TTTY16, UBL4A, UNC45A, WDR55, YKT6, YTHDF1, ZEB2, ZFYVE16, ZGPAT, ZMYND11, ZNF593

Lower abundance (94):
TTK, CD40, CENPV, BOLA3, APOE, WDR11, GTF2H5, NMNAT1, MAD2L2, DDX50, BRD3, PTPN2, ERH, TRIM11, IGHVII-60-1, ATP11A, ADAMTS12, HNF1A, GFM2, KIF5C, OR52N2, GGPS1, ITSN1, HELZ2, BAIAP2L1,
FCRLA, PODXL2, HNRNPD, PPP2R5E, USP32, MTOR, SLC29A2, DENND4C, SLC25A20, RNGTT, PCCA, TUBGCP6, PPOX, ROR1, CNOT11, LOC105374084, MON2, LLGL1, NCAPG2, NXN, MAFK, FGFRL1, BCAT2, RBM8A, CIZ1,
KRT9, RPS6KB2, HNRNPDL, LMCD1, LOC440792, ARMCX4, SRSF4, TNPO2, PPP4C, SVIL, OIP5, HLA-F, TXLNG, UBXN4, STK26, BASP1, TOPBP1, LOC105373349, LOC105377427, TMEM258, GTF3C2, SLC25A10, GEMIN2, FYTTD1, TIMM23,
COQ5, GLRX, HPDL, SMYD3, ISG15, RBMS2, AKR1E2, SNX24, SPOUT1, AIRIM, CYBA, EPB41L1, LOC100131158, VARS2, SHROOM3, SCAF11, SNRNP27, ZWINT, NUP210

Gene list: SK-MEL-3
cell line derived from Melanoma Metastasis (Cell Model Passports, SIDM01105)
Link: https://cellmodelpassports.sanger.ac.uk/passports/SIDM01105
